Set: 18565887-TableA10
Species: Homo sapiens
Database: Harmonizome dataset GeneSigDB Published Gene Signatures
Study: PMID:18565887
Link: http://genesigdb.org/genesigdb/signaturedetail.jsp?signatureId=18565887-TableA10
Set type: PubMedID
Association: gene-PubMedID associations by PubMedID of publication reporting gene signature
Measurement: association by data aggregation

Genes (9):
EGFR SOCS2 EYA2 MASP1 PDZD2 SEC61G SHOX2 LHFPL6 EMILIN3
